GO term: positive regulation of cell division
Species: Caenorhabditis elegans
Database: Gene Ontology annotations
Description: Any process that activates or increases the frequency, rate or extent of cell division.
Identifier: GO:0051781
Synonyms: up regulation of cell division; up-regulation of cell division; upregulation of cell division
Parent terms: is a positive regulation of cellular process; is a regulation of cell division
Regulates: positively regulates cell division
Child terms with annotated genes: positive regulation of cytokinesis (5)
Aspect: biological process
Evidence codes: IMP mutant phenotype

Genes annotated directly (6):
- cyd-1 (G1/S-specific cyclin-D): involved in, IMP PMID:25562820
- erh-2 (Enhancer of rudimentary homolog 2): involved in, IMP PMID:31216475
- gon-4 (GON-4-like protein): involved in, IMP PMID:11112335; IMP PMID:16198291
- pid-3 (Protein pid-3): involved in, IMP PMID:31216475
- tofu-6 (Embryonic developmental protein tofu-6): involved in, IMP PMID:31216475
- tost-1 (Protein tost-1): involved in, IMP PMID:31216475

Further genes annotated to more specific terms (5):
pals-37, cdc-14, syx-4, szy-20, atx-2
